moderates
Homo sapiens, Harmonizome dataset GeneRIF Biological Term Annotations

Set type: biological term
Association: gene-biological term associations from literature-supported statements describing functions of genes
Measurement: association by literature curation

Genes (26):
APOE, BDNF, COMT, CRHR1, CRP, DLG1, DRD2, DRD4, EPHA2, FTO, GNB3, HTR1A, IL32, MAOA, NPY, NR3C1, OPRM1, OXTR, PIWIL2, RGS2, SFTPC, SLC6A3, SLC6A4, TGFBI, TOMM40,
WWC1
